Phenotype: Fluctuating splenomegaly
Species: Homo sapiens
Database: Human Phenotype Ontology gene annotations
Description: Intermittently increased size of the spleen.
Identifier: HP:0006268
Parent terms: is a Splenomegaly

Genes with this phenotype in their diseases (2):
- TPP2 (tripeptidyl peptidase 2): immunodeficiency 78 with autoimmunity and developmental delay (OMIM:619220, 1/2)
- MVK (mevalonate kinase): mevalonic aciduria (OMIM:610377)
